Organism: Gallus gallus
Source: Gene Ontology annotations
Aspect: cellular component
Evidence codes: IBA biological aspect of ancestor; IEA electronic annotation

Genes annotated directly (4):
- P4HA1 (prolyl 4-hydroxylase subunit alpha 1): part of, IBA
- P4HA2 (prolyl 4-hydroxylase subunit alpha 2): part of, IBA
- P4HA3 (prolyl 4-hydroxylase subunit alpha 3): part of, IBA
- P4HB (prolyl 4-hydroxylase subunit beta): part of, IEA

GO term: procollagen-proline 4-dioxygenase complex
A protein complex that catalyzes the formation of procollagen trans-4-hydroxy-L-proline and succinate from procollagen L-proline and 2-oxoglutarate, requiring Fe2+ and ascorbate. Contains two alpha subunits that contribute to most parts of the catalytic sites, and two beta subunits that are identical to protein-disulfide isomerase.
Identifier: GO:0016222
Parent terms: is a endoplasmic reticulum protein-containing complex; is a oxidoreductase complex
